microRNA set: Camk2g
Species: Mus musculus
Database: miEAA, miRTarBase mature

microRNAs (2):
mmu-miR-149-5p, mmu-miR-219a-5p
